# Phage Related iModulon

Organism: Synechococcus elongatus PCC 7942
Source: iModulonDB, dataset elprecise300
Method: independent component analysis of an RNA expression compendium
Expression variance explained: 0.75%

Member genes:
- Synpcc7942_0433
- Synpcc7942_0490
- Synpcc7942_0730
- Synpcc7942_0732
- Synpcc7942_0733
- Synpcc7942_0734
- Synpcc7942_0735
- Synpcc7942_0736
- Synpcc7942_0737
- Synpcc7942_0738
- Synpcc7942_0739
- Synpcc7942_0740
- Synpcc7942_0741
- Synpcc7942_0742
- Synpcc7942_0743
- Synpcc7942_0744
- Synpcc7942_0745
- Synpcc7942_0746
- Synpcc7942_0747
- Synpcc7942_0748
- Synpcc7942_0749
- Synpcc7942_0750
- Synpcc7942_0751
- Synpcc7942_0752
- Synpcc7942_0753
- Synpcc7942_0755
- Synpcc7942_0756
- Synpcc7942_0999
- Synpcc7942_1084
- Synpcc7942_1217
- Synpcc7942_1377
- Synpcc7942_1534
- Synpcc7942_1561
- Synpcc7942_1562
- Synpcc7942_1633
- Synpcc7942_1849
- Synpcc7942_2004
- Synpcc7942_2038
- Synpcc7942_2306
- Synpcc7942_2307
- Synpcc7942_B2650

Category: uncharacterized
